Organism: Homo sapiens
Source: miEAA, miRPathDB WikiPathways mature

microRNAs (161):
hsa-let-7a-3p, hsa-let-7a-5p, hsa-let-7b-3p, hsa-let-7f-1-3p, hsa-let-7f-2-3p, hsa-let-7g-5p, hsa-miR-100-5p, hsa-miR-106a-5p, hsa-miR-106b-5p, hsa-miR-10b-5p, hsa-miR-1185-1-3p, hsa-miR-1185-2-3p, hsa-miR-1228-5p, hsa-miR-125a-5p, hsa-miR-125b-5p, hsa-miR-126-3p, hsa-miR-128-3p, hsa-miR-1292-5p, hsa-miR-1322, hsa-miR-135a-5p, hsa-miR-141-3p, hsa-miR-143-3p, hsa-miR-145-5p, hsa-miR-146a-5p, hsa-miR-148a-3p,
hsa-miR-148a-5p, hsa-miR-152-3p, hsa-miR-153-3p, hsa-miR-155-3p, hsa-miR-155-5p, hsa-miR-15a-5p, hsa-miR-15b-5p, hsa-miR-16-5p, hsa-miR-17-5p, hsa-miR-181a-5p, hsa-miR-182-5p, hsa-miR-184, hsa-miR-185-5p, hsa-miR-18a-5p, hsa-miR-18b-5p, hsa-miR-192-5p, hsa-miR-193b-3p, hsa-miR-195-5p, hsa-miR-196a-5p, hsa-miR-196b-5p, hsa-miR-19a-3p, hsa-miR-200a-3p, hsa-miR-200b-3p, hsa-miR-200c-3p, hsa-miR-200c-5p,
hsa-miR-202-3p, hsa-miR-203a-3p, hsa-miR-203a-5p, hsa-miR-205-5p, hsa-miR-206, hsa-miR-208a-3p, hsa-miR-208b-3p, hsa-miR-20a-5p, hsa-miR-20b-5p, hsa-miR-21-5p, hsa-miR-212-3p, hsa-miR-215-5p, hsa-miR-22-3p, hsa-miR-221-3p, hsa-miR-222-3p, hsa-miR-223-3p, hsa-miR-23b-3p, hsa-miR-24-3p, hsa-miR-26a-5p, hsa-miR-296-5p, hsa-miR-29a-3p, hsa-miR-29b-3p, hsa-miR-29c-3p, hsa-miR-300, hsa-miR-302a-3p,
hsa-miR-30a-5p, hsa-miR-30c-5p, hsa-miR-3144-3p, hsa-miR-3150b-3p, hsa-miR-3201, hsa-miR-323a-3p, hsa-miR-330-3p, hsa-miR-33b-3p, hsa-miR-34a-3p, hsa-miR-34a-5p, hsa-miR-34b-5p, hsa-miR-34c-5p, hsa-miR-3616-3p, hsa-miR-3617-5p, hsa-miR-3659, hsa-miR-365a-3p, hsa-miR-3663-3p, hsa-miR-376c-3p, hsa-miR-381-3p, hsa-miR-383-5p, hsa-miR-425-5p, hsa-miR-4288, hsa-miR-429, hsa-miR-4290, hsa-miR-4306,
hsa-miR-449a, hsa-miR-451a, hsa-miR-4531, hsa-miR-4633-3p, hsa-miR-4644, hsa-miR-4666a-3p, hsa-miR-4682, hsa-miR-4689, hsa-miR-4693-5p, hsa-miR-4697-3p, hsa-miR-4747-3p, hsa-miR-4784, hsa-miR-4789-5p, hsa-miR-4791, hsa-miR-483-3p, hsa-miR-486-5p, hsa-miR-494-3p, hsa-miR-496, hsa-miR-497-5p, hsa-miR-499a-5p, hsa-miR-503-5p, hsa-miR-512-5p, hsa-miR-513b-3p, hsa-miR-515-3p, hsa-miR-518c-3p,
hsa-miR-5191, hsa-miR-5197-5p, hsa-miR-519c-3p, hsa-miR-519e-3p, hsa-miR-542-3p, hsa-miR-543, hsa-miR-561-3p, hsa-miR-5682, hsa-miR-572, hsa-miR-582-5p, hsa-miR-590-5p, hsa-miR-605-5p, hsa-miR-6074, hsa-miR-622, hsa-miR-632, hsa-miR-638, hsa-miR-641, hsa-miR-6500-5p, hsa-miR-6512-5p, hsa-miR-654-3p, hsa-miR-663a, hsa-miR-6728-5p, hsa-miR-6802-5p, hsa-miR-6874-5p, hsa-miR-6886-3p,
hsa-miR-708-5p, hsa-miR-8074, hsa-miR-885-5p, hsa-miR-889-5p, hsa-miR-92a-1-5p, hsa-miR-935, hsa-miR-938, hsa-miR-944, hsa-miR-98-3p, hsa-miR-98-5p, hsa-miR-99b-3p

microRNA set: Integrated Cancer Pathway
